microRNA set: GTPase complex (GO:1905360)
Species: Mus musculus
Database: miEAA, GO Annotations indirect mature

microRNAs (9):
- mmu-miR-15a-5p
- mmu-miR-181a-5p
- mmu-miR-1927
- mmu-miR-26a-5p
- mmu-miR-297a-5p
- mmu-miR-340-5p
- mmu-miR-425-5p
- mmu-miR-758-3p
- mmu-miR-9-5p
